Congenital Foot Deformities
Homo sapiens, Rat Genome Database disease ontology annotations

Alterations or deviations from normal shape or size which result in a disfigurement of the foot occurring at or before birth.

Identifier: DOID:9000067
Synonyms: congenital foot deformity
Parent terms: is a physical disorder; is a Foot Deformities; is a Lower Extremity Deformities, Congenital
Child terms with annotated genes: acheiropody (1); tarsal-carpal coalition syndrome (1); Van Maldergem syndrome (3); oculodentodigital dysplasia (2); hand-foot-genital syndrome (1); ectrodactyly, ectodermal dysplasia, and cleft lip-palate syndrome 3 (1); preaxial polydactyly II (2); trichorhinophalangeal syndrome type III (1); Teebi hypertelorism syndrome (4); Nicolaides-Baraitser syndrome (2); split hand-foot malformation 1 with sensorineural hearing loss (1); Fuhrmann syndrome (1); brachydactyly type E1 (2); brachydactyly type E2 (1); Jackson-Weiss syndrome (2); Laurin-Sandrow syndrome (1); congenital vertical talus (13); distal arthrogryposis type 1 (5); Eiken syndrome (1); terminal osseous dysplasia (1); Distal Symphalangism (3); Synpolydactyly 2 (1); Metatarsus Varus (16); Complex Camptosynpolydactyly (1); Brachyphalangy, Polydactyly, and Tibial Aplasia/Hypoplasia (1); Talipes (350); CAPOS Syndrome (1)
Further genes annotated only to more specific terms: 385
Evidence codes: EXP inferred from experiment; IAGP association of genotype and phenotype

Genes annotated directly (5):
- LMNA (lamin A/C): EXP from CTD PMID:15996213
- TP63 (tumor protein p63): EXP from CTD PMID:11462173
- FGFR1 (fibroblast growth factor receptor 1): IAGP PMID:25394172
- FGD1 (FYVE, RhoGEF and PH domain containing 1): EXP from CTD PMID:11940089
- PTHLH (parathyroid hormone like hormone): EXP from CTD PMID:20170896
